Organism: Homo sapiens
Source: Enrichr library lncHUB lncRNA Co-Expression
Set type: genes whose expression correlates most with the named gene across public RNA-seq samples
Resource: https://amp.pharm.mssm.edu/lnchub/

Genes (100):
ADH4, C6, ZGPAT, HAO1, PON1, AFM, TTC36, GPT, ANGPTL3, CYP3A43, PFKFB1, SLC25A47, CYP8B1, CYP2A13, PIPOX, HSPB9, APOC4, GLS2, A1BG, CCL16, RBP4, SAA4, ABCG8, PLGLB1, ASPDH,
NR1I3, CYP2C9, CYP4F2, HORMAD2, APOC3, SLC38A4, AMDHD1, GYS2, RTP3, UROC1, TMEM82, APOA1, GLYCTK, TLCD4, OTC, F9, IL27, KLKB1, ACBD4, DLEC1, LPA, SLC10A1, MAT1A, SERPINA4, PLGLB2,
CA5A, HAAO, F11, ADH1A, TUBE1, CIDEB, HSD17B6, UPB1, PXMP2, ABCG5, LEAP2, PROZ, DCXR, ITIH4, C8A, CYP2C8, AGXT, CYP2B6, ARID3C, TPPP2, FTCD, CYP2C19, RIDA, NFKBIA, FUOM,
CYP4A22, FXYD1, SPP2, SLC22A1, MIP, APOF, GCDH, RGPD2, SERPINA11, AKR1D1, ACOT12, F12, OXER1, SPRYD4, UGT2B10, RDH16, SARDH, HPX, SLC27A5, C8B, FETUB, LECT2, PROC, SLC22A10, HSD17B13

Set: LINC02624
